Organism: Candida albicans SC5314
Source: Candida Genome Database phenotype annotations

Genes whose perturbation gives this phenotype (1):
- PGA13 (Pga13p): null, homozygous diploid, classical genetics PMID:22343036

Phenotype: resistance to chemicals: increased (5-fluorocytosine)
Parent terms: is a resistance to chemicals: increased
